LRRC20
Homo sapiens, miEAA, miRTarBase mature

microRNAs (60):
hsa-let-7a-5p, hsa-let-7b-5p, hsa-let-7c-5p, hsa-let-7d-5p, hsa-let-7e-5p, hsa-let-7f-5p, hsa-let-7g-5p, hsa-let-7i-5p, hsa-miR-1224-5p, hsa-miR-1233-5p, hsa-miR-1245b-3p, hsa-miR-1273h-5p, hsa-miR-140-3p, hsa-miR-149-3p, hsa-miR-1913, hsa-miR-20a-3p, hsa-miR-210-5p, hsa-miR-22-3p, hsa-miR-26b-5p, hsa-miR-30b-3p, hsa-miR-3127-3p, hsa-miR-3150b-3p, hsa-miR-3180-5p, hsa-miR-324-3p, hsa-miR-3689a-3p,
hsa-miR-3689b-3p, hsa-miR-3689c, hsa-miR-3927-3p, hsa-miR-3935, hsa-miR-4434, hsa-miR-4458, hsa-miR-4500, hsa-miR-4516, hsa-miR-4522, hsa-miR-4689, hsa-miR-4728-5p, hsa-miR-4749-3p, hsa-miR-4751, hsa-miR-4784, hsa-miR-484, hsa-miR-5004-5p, hsa-miR-520a-5p, hsa-miR-525-5p, hsa-miR-544b, hsa-miR-5683, hsa-miR-5703, hsa-miR-6756-3p, hsa-miR-6760-5p, hsa-miR-6768-3p, hsa-miR-6770-5p,
hsa-miR-6778-5p, hsa-miR-6779-5p, hsa-miR-6780a-5p, hsa-miR-6785-5p, hsa-miR-6799-5p, hsa-miR-6831-5p, hsa-miR-6858-5p, hsa-miR-6883-5p, hsa-miR-7106-5p, hsa-miR-98-5p
